Organism: Homo sapiens
Source: MSigDB 2026.2.Hs, GO biological process

Members (24):
ADAT2 ADAT3 ADGRG1 CDK5R1 COL3A1 DAB1 DAB2IP DISC1 DIXDC1 LAMB1 LHX6 LRP8 MBOAT7 NDEL1 P2RY12 PAFAH1B1 RELN RTN4 SOCS7 SRGAP2 SRGAP2C SUN1 SUN2 ZMIZ1

Set: GOBP_CEREBRAL_CORTEX_RADIALLY_ORIENTED_CELL_MIGRATION
cerebral cortex radially oriented cell migration
Exact source: GO:0021799
